# transmembrane transporter complex

Organism: Arabidopsis thaliana
Source: Gene Ontology annotations
Aspect: cellular component
Evidence codes: IEA electronic annotation

A transmembrane protein complex which enables the transfer of a substance from one side of a membrane to the other.

Genes annotated directly (3):
- ALS3 (aluminum sensitive 3): part of, IEA
- AT5G13430 (Ubiquinol-cytochrome C reductase iron-sulfur subunit): part of, IEA
- AT5G13440 (Ubiquinol-cytochrome C reductase iron-sulfur subunit): part of, IEA

Further genes annotated to more specific terms (173):
ABCI14, AMT1;1, AMT1;3, AT1G09575, AT1G14450, AT1G15120, AT1G16700, AT1G20770, AT1G32710, AT1G49140, AT1G51650, AT1G51980, AT1G52710, AT1G57610, AT1G67350, AT1G67785, AT1G68680, AT1G76200, AT1G79010, AT1G80230, AT2G01090, AT2G02050, AT2G02510, AT2G07689, AT2G07695,
At2g07695, AT2G07698, AT2G07707, AT2G07727, AT2G07741, AT2G07751, AT2G07785, AT2G07786, AT2G16510, AT2G19680, AT2G20360, AT2G23790, AT2G25610, AT2G27730, AT2G31490, AT2G33220, AT2G40765, AT2G42310, AT2G47690, AT3G03070, AT3G03100, AT3G06310, AT3G07480, AT3G08610, AT3G10860,
AT3G12260, AT3G15640, AT3G18410, AT3G27240, AT3G28710, AT3G28715, AT3G42050, AT3G46430, AT3G52730, AT3G57785, AT3G58730, AT3G62790, AT4G00585, AT4G02580, AT4G02620, AT4G16450, AT4G20150, AT4G26210, AT4G26710, AT4G26965, AT4G28060, AT4G29480, AT4G30010, AT4G32060, AT4G32470,
AT4G32530, AT4G36820, AT5G05370, AT5G08670, AT5G08680, AT5G08690, AT5G11770, AT5G14105, AT5G18800, AT5G25450, AT5G40810, AT5G42610, AT5G47030, AT5G47570, AT5G47890, AT5G52840, AT5G55290, AT5G57815, AT5G59613, AT5G66650, AtMg00040, atp1, ATP3, ATP4, ATP5,
ATP6-1, atp6-2, atp8, atp9, atpA, atpB, ATPC1, ATPC2, atpE, atpF, atpH, atpI, ATPQ, AVA-P1, AVA-P2, AVA-P4, CAX1, CAX3, CI51, CIB22, cox1, cox2, COX6B, DET3, EMB1467,
FRO1, GAMMA CA1, GAMMA CA2, GAMMA CA3, GAMMA CAL1, GAMMA CAL2, KCO6, MEE4, MGP1, MPPalpha, MPPBETA, MT-CYB, MTACP-1, mtACP2, mtLPD1, mtLPD2, nad4, nad6, nad7, NAD9, ND1, ND2, ND5, ndhB, ndhK,
OEP16-3, PDE334, PHB1, PHB2, PHB3, PHB4, PHB6, PHB7, SHM2, TUF, VAB1, VAB2, VAB3, VAG2, VATG3, VHA-A, VHA-A1, VHA-A2, VHA-A3, VHA-C3, VHA-E2, VHA-E3, VMA10

Identifier: GO:1902495
Parent terms: is a membrane protein complex; is a transporter complex
Child terms with annotated genes: monoatomic ion channel complex (42); respiratory chain complex I (73); respiratory chain complex III (19); respiratory chain complex IV (11); calcium:proton antiporter complex (2); ATPase dependent transmembrane transport complex (30); ammonium transmembrane transporter complex (2)
